Organism: Homo sapiens
Source: ChEA3 tissue library, innate immunity
Content: genes co-expressed with the factor in samples of this tissue

Co-expressed genes (300):
KDM3B ZMYM4 ZRANB1 NF1 CHD8 CNOT6 TPR BOD1L1 NR2C2 APC ERC1 SETD2 TTBK2 KLHDC10 GSK3B NSD3 G3BP2 CLASP1 PUM2 TAOK1 HIPK1 TOP2B KAT6B UBE3A CKAP5
SOCS7 RPRD1A PRRC2B DDX6 SIN3A MIB1 NSD2 CANX PHF2 SMC3 UBN2 EIF4G3 ZMYM2 ZKSCAN1 PJA2 PTPN11 SMARCC2 DHX40 YLPM1 CHD6 POU2F1 SPECC1L MSL1 PPP2R5E TP53BP1
KMT2A KDM3A RSBN1 HECTD4 ANKIB1 AKAP9 ZNF664 ARHGAP35 HNRNPU SETD5 MBTD1 ANKRD17 AP2B1 ACACA DYNC1H1 PRKCI FBXO11 CUL4B KCTD3 ZC3H13 IFT54 SIPA1L2 NUCKS1 TNKS ZFP90
UNC119B CREBZF RSF1 ZBTB18 TNRC6A RABGAP1 UBFD1 COPG2 FAM199X PABPC1 ZNF558 MATR3 CSDE1 PHF3 ROCK2 CSNK2A1 ERBIN TM9SF3 RNF38 ARPP19 CASC3 ZMYND11 DYRK1A CDKN1B ZNF292
CEP290 ACBD5 TMCC1 UBXN7 SACS SBF2 IPMK PCBP2 OGA SMARCC1 ADD1 KLF7 STAU2 SPAST PIP4K2B UBE2O ATRX KDM5B ABL1 PREPL USP31 DDHD2 USP22 NUDT3 FUBP3
PRKAB2 TAF1 ZNF638 SLC25A36 CMTM4 NKAPD1 PPM1B PTPRA NONO CLCN3 RALGAPB CLASP2 TCF12 FAM168A AKAP11 ZFYVE9 FER GOLGB1 CASD1 PHF14 HLTF FAM168B RUFY3 SUCO HIPK2
HP1BP3 TRIM37 FBXO45 SERINC1 CHD3 BRD10 SMC1A DYNC1LI2 ZNF532 SPTBN1 ARHGAP5 DCAF17 WASF1 ZNF354C SEC63 SERBP1 TMOD3 KDM1A SEPTIN11 PAFAH1B1 PANK3 RNF20 KIAA1958 EXOC5 TMOD2
NUMA1 TTC3 KIDINS220 GNB1 KAT6A ALKBH8 EGLN1 SCRN1 LRP6 LSM14A DENND5B CDC42BPA ZNF12 PARD3 HNRNPA2B1 ANKRD50 ANKRD26 GAB1 RERE CBX1 USP47 WDR82 AKT3 IPO9 ARHGAP21
CASK PCNX4 CLSTN1 SCAMP1 ARHGAP32 NAP1L1 ADGRA3 POGZ FBXW11 CDK14 ATAD1 MAGI3 EIF4B CBX5 QKI TMTC2 STK39 MXI1 CHD4 ATP2B4 HNRNPR KIF1B USP34 BCL9 FNBP1L
KTN1 SMAD4 FXR1 CHD7 SAMD8 ZNF711 BTRC LRRC37A16P PEG3 YES1 QSER1 BPNT2 BLTP1 WDR47 ZNF608 TMTC4 PTPN13 ROBO1 DYNC2H1 SEPTIN2 MEX3B SPIN1 RFX3 MAGI1 NBEA
IRS1 HNRNPUL2-BSCL2 GOLGA4 RBFOX2 DACH1 DLG5 TCAF1 TNPO2 BICD1 TOX3 AFDN HERC1 PPFIA3 LRCH2 PNN NEO1 CRACD CEP97 BTBD3 RP11-382A20.3 ASAP2 ABI2 CASTOR3P SMC5 MAP4
KMT5B ZNF300 ADGRL3 BSN DZIP1 GPAM EHBP1 GPRASP2 GPSM2 ZNF536 PLEKHA8 ADAM22 NFE2L1 EXD2 MYH10 WASF3 HERC2 MCC STOX2 SUDS3 HTATSF1 GOLGA2P10 CDK5R1 MPDZ ANK2

Transcription factor: TCF20 (transcription factor 20)
